GO term: ventricular zone neuroblast division
Species: Sus scrofa
Database: Gene Ontology annotations
Description: The proliferation of neuroblasts in the ventricular zone of the cerebral cortex. The neuronal progenitors of these cells will migrate radially.
Identifier: GO:0021847
Synonyms: neuroblast division in ventricular zone
Parent terms: is a forebrain ventricular zone progenitor cell division; is a forebrain neuroblast division
Aspect: biological process
Evidence codes: IBA biological aspect of ancestor

Genes annotated directly (1):
- DCT (dopachrome tautomerase): involved in, IBA
